# interleukin-12 alpha subunit binding

Organism: Xenopus tropicalis
Source: Gene Ontology annotations
Aspect: molecular function
Evidence codes: IBA biological aspect of ancestor

Binding to the alpha subunit of interleukin-12.

Genes annotated directly (2):
- il12b (interleukin 12B): enables, IBA
- LOC100493914: enables, IBA

Identifier: GO:0042164
Synonyms: CLMFp35 binding; IL-12A binding; IL-12p35 binding; NKSFp35 binding
Parent terms: is a interleukin-12 binding
